microRNA set: Methylmalonic Acidemia
Species: Homo sapiens
Database: miEAA, HMDD precursor

microRNAs (1):
hsa-mir-9-1
